Gene set: hsa-miR-451a
Species: Homo sapiens
Database: Harmonizome dataset MiRTarBase microRNA Targets
Description: microRNA 451a. microRNAs (miRNAs) are short (20-24 nt) non-coding RNAs that are involved in post-transcriptional regulation of gene expression in multicellular organisms by affecting both the stability and translation of mRNAs. miRNAs are transcribed by RNA polymerase II as part of capped and polyadenylated primary transcripts (pri-miRNAs) that can be either protein-coding or non-coding. The primary transcript is cleaved by the Drosha ribonuclease III enzyme to produce an approximately 70-nt stem-loop precursor miRNA (pre-miRNA), which is further cleaved by the cytoplasmic Dicer ribonuclease to generate the mature miRNA and antisense miRNA star (miRNA*) products. The mature miRNA is incorporated into a RNA-induced silencing complex (RISC), which recognizes target mRNAs through imperfect base pairing with the miRNA and most commonly results in translational inhibition or destabilization of the target mRNA. The RefSeq represents the predicted microRNA stem-loop. [provided by RefSeq, Sep 2009] (NCBI Entrez Gene Database, 574411)
Link: http://mirtarbase.mbc.nctu.edu.tw/php/detail.php?mirtid=MIRT000046
Set type: microRNA
Association: target gene-microRNA associations from low-throughput or high-throughput microRNA targeting studies
Measurement: association by data aggregation

Genes (12):
- ABCB1 (ATP binding cassette subfamily B member 1)
- AKT1 (AKT serine/threonine kinase 1)
- ARPP19 (cAMP regulated phosphoprotein 19)
- BCL2 (BCL2 apoptosis regulator)
- CAB39 (calcium binding protein 39)
- MIF (macrophage migration inhibitory factor)
- MMP2 (matrix metallopeptidase 2)
- MMP9 (matrix metallopeptidase 9)
- MYC (MYC proto-oncogene, bHLH transcription factor)
- RAB14 (RAB14, member RAS oncogene family)
- TMED7 (transmembrane p24 trafficking protein 7)
- UBE2H (ubiquitin conjugating enzyme E2 H)
